Organism: Homo sapiens
Source: Enrichr library PhenGenI Association 2021
Set type: genes mapped to variants associated with a trait
Resource: https://www.ncbi.nlm.nih.gov/gap/phegeni

Genes (71):
- ABHD12B (abhydrolase domain containing 12B)
- ADCY5 (adenylate cyclase 5)
- AHCYP5 (adenosylhomocysteinase pseudogene 5)
- ALCAM (activated leukocyte cell adhesion molecule)
- APIP (APAF1 interacting protein)
- BDP1P (B double prime 1 pseudogene)
- BIN2P1 (bridging integrator 2 pseudogene 1)
- BRD10 (bromodomain containing 10)
- C1GALT1 (core 1 synthase, glycoprotein-N-acetylgalactosamine 3-beta-galactosyltransferase 1)
- C6orf118 (chromosome 6 open reading frame 118)
- CABS1 (calcium binding protein, spermatid associated 1)
- CBLN2 (cerebellin 2 precursor)
- COLEC11 (collectin subfamily member 11)
- CSN3 (casein kappa)
- CTNNA2 (catenin alpha 2)
- CYP2B6 (cytochrome P450 family 2 subfamily B member 6)
- DEFA5 (defensin alpha 5)
- DENND1A (DENN domain containing 1A)
- DLGAP1 (DLG associated protein 1)
- DYNLL1P7 (dynein light chain LC8-type 1 pseudogene 7)
- EDDM3A (epididymal protein 3A)
- EDDM3DP (epididymal protein 3D, pseudogene)
- EMB (embigin)
- FEZ2 (fasciculation and elongation protein zeta 2)
- GALR1 (galanin receptor 1)
- GLDC (glycine decarboxylase)
- GRIA4 (glutamate ionotropic receptor AMPA type subunit 4)
- GTSCR1 (Gilles de la Tourette syndrome chromosome region, candidate 1)
- HCN1 (hyperpolarization activated cyclic nucleotide gated potassium channel 1)
- HLTF (helicase like transcription factor)
- HMGB3P14 (high mobility group box 3 pseudogene 14)
- HNRNPA1P47 (heterogeneous nuclear ribonucleoprotein A1 pseudogene 47)
- HNRNPA3P13 (heterogeneous nuclear ribonucleoprotein A3 pseudogene 13)
- INSRR (insulin receptor related receptor)
- IQCJ-SCHIP1 (IQCJ-SCHIP1 readthrough)
- KCNH8 (potassium voltage-gated channel subfamily H member 8)
- LACTB2 (lactamase beta 2)
- LINC00378 (long independently transcribed non-coding RNA 378)
- LINC01080 (long independently transcribed non-coding RNA 1080)
- MBD5 (methyl-CpG binding domain protein 5)
- MIR3169 (microRNA 3169)
- MIR3683 (microRNA 3683)
- NDUFB8P3 (NADH:ubiquinone oxidoreductase subunit B8 pseudogene 3)
- NIN (ninein)
- NTRK1 (neurotrophic receptor tyrosine kinase 1)
- NUBPL (NUBP iron-sulfur cluster assembly factor, mitochondrial)
- OR2AL1P (olfactory receptor family 2 subfamily AL member 1 pseudogene)
- PALLD (palladin, cytoskeletal associated protein)
- QKI (QKI, KH domain containing RNA binding)
- RAD23BP1 (RAD23B pseudogene 1)
- RASGRP3 (RAS guanyl releasing protein 3)
- RN7SKP6 (RN7SK pseudogene 6)
- RPL39P5 (ribosomal protein L39 pseudogene 5)
- RPS3AP30 (RPS3A pseudogene 30)
- RPSAP35 (ribosomal protein SA pseudogene 35)
- SCHIP1 (schwannomin interacting protein 1)
- SOCS5P1 (suppressor of cytokine signaling 5 pseudogene 1)
- SPATA2P1 (spermatogenesis associated 2 pseudogene 1)
- SPOCK3 (SPARC (osteonectin), cwcv and kazal like domains proteoglycan 3)
- SPRY2 (sprouty RTK signaling antagonist 2)
- SS18 (SS18 subunit of BAF chromatin remodeling complex)
- TBX3 (T-box transcription factor 3)
- TGFBR3 (transforming growth factor beta receptor 3)
- TMEM201 (transmembrane protein 201)
- TRAM1L1 (translocation associated membrane protein 1 like 1)
- TRE-CTC12-1 (tRNA-Glu (CTC) 12-1)
- UBA52P7 (ubiquitin A-52 residue ribosomal protein fusion product 1 pseudogene 7)
- UMODL1 (uromodulin like 1)
- VIT (vitrin)
- XKR9 (XK related 9)
- ZNF521 (zinc finger protein 521)

Set: Polychlorinated Biphenyls
